# p67phox

Organism: Homo sapiens
Source: Harmonizome dataset GeneRIF Biological Term Annotations
Set type: biological term
Association: gene-biological term associations from literature-supported statements describing functions of genes
Measurement: association by literature curation

Genes (14):
AKT1, CYBA, CYBB, NCF1, NCF1C, NCF2, NCF4, NOX3, NOXA1, NOXO1, PRKCB, RAC1, RAC2, VAV1
